GO term: renal sodium excretion
Species: Macaca mulatta
Database: Gene Ontology annotations
Description: The elimination of sodium ions from peritubular capillaries (or surrounding hemolymph in invertebrates) into the renal tubules to be incorporated subsequently into the urine.
Identifier: GO:0035812
Parent terms: is a renal tubular secretion; part of sodium ion homeostasis
Aspect: biological process
Evidence codes: IEA electronic annotation

Genes annotated directly (1):
- EDNRB (endothelin receptor type B): involved in, IEA
